Organism: Schizosaccharomyces pombe
Source: PomBase single-locus phenotype annotations

Genes whose perturbation gives this phenotype (2):
- pom1 (DYRK family cell polarity protein kinase Pom1): pom1delta (deletion, microscopy) PMID:27852900
- tea1 (cell end marker Tea1): tea1delta (deletion, microscopy) PMID:27852900

Phenotype: abnormal plasma membrane phosphatidylserine distribution resulting in decreased concentration at cell tip
A localization phenotype observed in the vegetative growth phase of the life cycle in which the distribution of phosphatidylserine (PS) in the plasma membrane is abnormal such that the PS level is lower than normal at one or both cell tips. Normally, PS shows a polarized distribution with a higher concentration at the cell tips than in the lateral plasma membrane.
Identifier: FYPO:0006547
Synonyms: abnormal plasma membrane phosphatidylserine distribution resulting in decreased concentration at cell tip during vegetative growth; abnormal plasma membrane phosphatidylserine distribution resulting in reduced concentration at cell tip; abnormal plasma membrane PS distribution resulting in decreased concentration at cell tip
Parent terms: is a abnormal plasma membrane phosphatidylserine distribution
